# HP_MYOPATHY

Organism: Homo sapiens
Source: MSigDB 2026.2.Hs, Human Phenotype Ontology

Myopathy. A disorder of muscle unrelated to impairment of innervation or neuromuscular junction. [https://orcid.org/0000-0002-0736-9199]

Members (351):
ZBTB20, POLG, NARS2, COQ4, FLAD1, SUFU, DOLK, DYSF, POMGNT1, MT-ND4, CCDC174, SGCB, ERGIC1, TMPO, SAR1B, LUZP1, XDH, POLG2, ACTC1, RFC2, TRAPPC11, MYMX, DSG2, PSEN2, CHST14,
NDUFS2, EIF4H, POMT1, C1QBP, DSP, MT-TW, RFC4, ROBO3, BUD23, COLQ, RMND1, HSPG2, TGIF1, FKRP, CLCN1, ALPL, GTF2IRD2, KCNAB2, SLC25A4, NODAL, TPM2, NUBPL, ELN, HSPB8, JPH2,
GFER, ISCU, PNPLA2, STX1A, MEGF10, MYOD1, MYO18B, VWA1, MT-ND4L, NEFL, ACADS, UBA1, ABHD5, LRP12, TNPO3, PPARG, SGCA, KLHL40, KBTBD13, FGFR1, LIMK1, MT-TV, PTEN, NDUFAF1, GYG1,
CLIP2, SYNE1, CENPF, PPIB, GK, FRG1, TIA1, ANO5, TPM3, MT-TH, ALG2, COL6A3, PLN, MT-TT, SCN5A, LAMB2, NRAP, DNAJC30, CAP2, VCL, LAMP2, LMNA, NDC1, LMOD3, HNRNPA1,
SCN4A, MT-ND6, MATR3, DNAJB6, MT-CYB, SELENON, MYH6, MT-TE, GATAD1, COL13A1, MT-TK, DNM2, MT-CO3, PANK2, CSRP3, PGK1, LARGE1, CAV3, TNNI3, TMEM270, CHRNE, FKBP14, NAXD, TRMU, VMA21,
ADGRG6, AGK, VCP, MBTPS1, SHH, TWNK, CFL2, SDHB, PHKA1, GTF2IRD1, DSE, CACNA1S, GMPPB, TXNRD2, DCC, MYPN, NDUFB3, LMOD2, TPM1, MTTP, AP1S2, DNAJB4, AMPD1, RYR1, FXR1,
UBE4B, DNM1L, PLOD1, TRIP4, DPM3, FHL1, CHKB, GFPT1, VEZF1, FGF8, MT-ATP6, LIPE, MT-TP, MGME1, DPAGT1, LMNB2, WFS1, TOP3A, LAMA4, AKT1, MTMR14, METTL27, ALG14, PGAM2, SGCD,
NCF1, MT-TQ, GLI2, SQSTM1, DAG1, COL9A3, MT-TS1, KLHL41, ANKRD1, SLC22A5, CASQ1, AGL, MYBPC1, GNE, G6PC3, TAF1A, CAPN3, COL12A1, TRIM63, STIM1, MT-CO1, PRKCZ, HNRNPDL, PSEN1, RERE,
UNC45B, MT-ND2, ACACA, GET3, JPH1, SLC25A3, HADHB, HNRNPA2B1, CHRNB1, TNNC1, TNNT1, CRIPTO, TNNT2, FDXR, KLHL9, SVIL, PLEC, SNUPN, COL6A1, CDON, ZIC2, MT-RNR1, TRIM32, MYBPC3, CRYAB,
CPT2, COL6A2, TKFC, COL9A2, SDHAF1, SIL1, GABRD, NEXN, TMEM43, DES, OPA1, NDUFA11, MT-TI, CRPPA, DHX16, MMP23B, MT-TC, DUX4, MT-TL1, POMT2, NDUFAF4, YARS2, VAMP1, MYOT, ADSS1,
ALDOA, POLRMT, RPL3L, XK, FLNC, IARS2, HAND2, RET, HADHA, UNC13A, SIX3, DNMT3B, DLL1, MTAP, RBM20, DNA2, MSTO1, MYH7, FKTN, VPS13A, MYH2, TBCE, SYNE2, RILPL1, FOXH1,
GCLC, B3GALNT2, TPI1, TCAP, SMCHD1, LDB3, FKBP6, SPEN, RAF1, BSCL2, DMD, MT-TS2, CASZ1, MAN2B1, BAG5, BAG3, MPV17, TUBA4A, MT-TL2, MYH14, PHKG1, TAFAZZIN, GAS1, MT-ND1, COL9A1,
PABPN1, PRDM16, GTF2I, PPCS, BIN1, CHCHD10, JAG2, ABCC9, DUX4L1, ORAI1, EPG5, ACADM, DISP1, PUS1, TBL2, CISD2, ACTA1, B4GALT1, PRKAG2, VPS37D, MYMK, FHL2, COMP, SDHD, SDHA,
ACTN2, SKI, NEB, BAZ1B, GIPC1, MYF6, RRM1, SCO2, MT-TF, EMD, MT-CO2, ACAD9, TTN, CD40LG, RRM2B, GATM, SGCG, GUK1, NEFH, MT-ND5, TK2, TANGO2, PTCH1, CTNS, GYS1,
PDPN

Exact source: HP:0003198
